Organism: Mus musculus
Source: Gene Ontology annotations
Aspect: biological process
Evidence codes: IBA biological aspect of ancestor; IEA electronic annotation; ISO sequence orthology; ISS sequence or structural similarity

Genes annotated directly (2):
- Pola1 (polymerase (DNA directed), alpha 1): involved in, ISS; ISO
- Rfc3 (replication factor C (activator 1) 3): involved in, IEA

Genes annotated directly: involved in, IBA (5):
- Mcm3 (minichromosome maintenance complex component 3)
- Mcm7 (minichromosome maintenance complex component 7)
- Mcm4 (minichromosome maintenance complex component 4)
- Pold2 (polymerase (DNA directed), delta 2, regulatory subunit)
- Pold3 (polymerase (DNA-directed), delta 3, accessory subunit)

Further genes annotated to more specific terms (7):
Pole Gins1 Lig1 Dna2 Lig3 Pole3 Pcna

GO term: DNA strand elongation involved in DNA replication
The process in which an existing DNA strand is extended by activities including the addition of nucleotides to the 3' end of the strand, complementary to an existing template, as part of DNA replication.
Identifier: GO:0006271
Synonyms: DNA replication elongation
Parent terms: is a DNA strand elongation; part of DNA-templated DNA replication
Child terms with annotated genes: leading strand elongation (4); lagging strand elongation (4); DNA strand elongation involved in cell cycle DNA replication (1)
